dorsal hypothalamic zone
Danio rerio, Alliance of Genome Resources curated wild-type expression

Brain structure which is the dorsal most region of the hypothalamus and expands laterally and emerges caudal to the ventral zone and is separated from the median tuberal portion by a deep ventral sulcus. From Neuroanatomy of the Zebrafish Brain.

Identifier: ZFA:0000347
Parent terms: is a anatomical entity; is a multi-tissue structure; part of hypothalamus
Child terms with annotated genes: inferior lobe (56); dorsal periventricular hypothalamus (89)
Aspect: zebrafish anatomy

Genes expressed here (6):
- dre-mir-153a (microRNA 153a): (Larval:Day 5, RNA in situ) PMID:17711588
- qrfprb (pyroglutamylated RFamide peptide receptor b): (Hatching:Long-pec, RNA in situ) PMID:26865608
- th (tyrosine hydroxylase): (Hatching:Long-pec, immunohistochemistry) PMID:10191060; (Larval:Protruding-mouth, immunohistochemistry) PMID:18822380
- dbx1a (developing brain homeobox 1a): (Pharyngula:Prim-15, RNA in situ) PMID:7907015
- nr4a2a (nuclear receptor subfamily 4, group A, member 2a): (Larval:Protruding-mouth, RNA in situ) PMID:18822380
- kiss2 (kisspeptin 2): (Adult, RNA in situ) PMID:21325050

Further genes annotated to more specific terms (116):
cyp11a1.2 hsd11b2 septin3 mchr1b tac1 hcrtr2 creb1a angpt1 hcn2b nr1h3 grm8b hsd3b2 pink1 fdx1 pin1 grm7p hcrt grm5b drd2b septin8b npy oprd1b drd2a prok2 prkcg
mrap2b prkcab prom1a anos1b dre-mir-222 grm5a dre-mir-139 septin5a htr1d cyp17a1 setd5 prkcbb gfod2 grm8a gfod1 cadm4 grm1a gfra1b maoa slco1c1 hrh3 cdh6 id2a pgr bpifcl
tafa2 ccl25a chata id1 ntsr1 cadm2b mir92b dlx5a hsd3b1 cadm2a pth4 htr1aa oprm1 cyp11c1 septin5b ncam2b cyp17a2 gad1b pou3f3b ncam1b ppp1r1b mc4r ncam1a gfra1a id3
cyp19a1b dlx6a cyp11a1.1 smim20 dlx2a letm1 adcyap1b nts cadm1a or30bu1 anos1a lrrtm4l1 gnaq nos1 cyp21a2 fosab id4 dre-mir-221 pcdh17 mtnr1ba pmchl mtbl kcnk10a oprd1a mt2
septin8a fbrsl1 fdx1b cadm3 zbtb18 dusp6 kiss1ra dlx1a lepr ar pcdh19 crhb tac3a fbrs mrap2a mchr1a
